allyl-alcohol dehydrogenase activity
Homo sapiens, miEAA, miRPathDB GO Molecular function mature

microRNAs (1):
- hsa-miR-34a-5p
